Organism: Saccharomyces cerevisiae S288C
Source: Alliance of Genome Resources disease annotations
Evidence codes: IEA electronic annotation

Associated genes (2):
- AQY1 (Aqy1p): marker via orthology, IEA based on AQP1 (Hsa)
- YLL053C (uncharacterized protein): marker via orthology, IEA based on AQP1 (Hsa)

Disease: intracranial hypertension
A brain disease that is characterized by high pressure inside the skull, the brain tissue and cerebrospinal fluid, has symptom headache, has symptom vomiting, has symptom altered mental status, has symptom papilledema.
Identifier: DOID:9428
Synonyms: elevated ICP (intracranial pressure); Elevated Intracranial Pressure; ICP (intracranial pressure) elevation; ICP (intracranial pressure) increase; intracranial pressure increase; raised intracranial pressure
Parent terms: is a brain disease
